Organism: Homo sapiens
Source: Enrichr library Rummagene signatures
Set type: gene sets mined from supplementary tables of open-access papers
Resource: https://rummagene.com/

Labelled down (837):
ST6GALNAC2, POC1A, FOSB, TGFBI, PRX, SAE1, PTCH1, RANBP10, GADD45B, TBC1D2, UQCRHL, DGLUCY, TAF12, RRAGD, PRSS12, TRANK1, VWA1, DTD1, AASS, AKR1C1, PID1, CREB3L2, TRAM1, TRAM1L1, IFI27L1,
NOTCH3, PHLDB2, AJM1, SH2B1, KIZ, HOXC10, PIGS, EEA1, LY6E, GAS7, ZMYND11, GPAT3, TEX36, IFITM1, FAM78A, HMGN3, WDTC1, NES, PRDX1, GHR, COQ5, NFE2, C3, FOXN3, XYLB,
TBC1D22A, MRPL10, DAGLB, ACER2, KATNB1, TKT, EIF4EBP2, SNX29P2, SOX12, VSIR, SDK1, MATN2, CCDC85C, KCNC3, PBX1, ATP1A3, TMEM63C, IGFBP3, LRRC61, BICD1, ST3GAL5, CFHR1, ZMIZ1, DDOST, IQSEC1,
TXNRD1, CFDP1, TTYH2, MYO9B, BFSP1, GNG7, TSPAN2, BBS9, FAM53B, TUBB4A, IFI27, PPARA, SLC38A3, MSANTD2, CDKN2B, PRAG1, PHYHIP, FIGN, RCCD1, SACK1A, CCNA2, EGR1, POLR3D, FTL, CEACAM1,
CSPG4, YPEL2, UPK3B, CEBPD, OGFRL1, ACOT7, ABCA13, CERS6, FBLN1, GDF11, CFLAR, ICAM1, HECW1, PTPRF, UPF2, ANO4, MX2, PHACTR4, FOS, CALB2, PYCR1, TSPAN12, IL27RA, CEACAM21, ANKRD1,
PSG1, REEP6, PDIA4, ATP2A3, SMPD1, GLP2R, CIRSR, EXOC6B, ALAD, OGFR, GPRC5B, BCHE, SMOC1, HOXC8, ANKRD2, R3HDM2, UBAP2, MLLT1, INTS14, LMO7, ZHX3, SLC6A3, RNASEL, TACSTD2, FAM171A2,
DENND4C, ZCCHC24, UBE2D1, MINDY1, FAM241B, PRDX3, GPR153, CCDC163, EPN1, STARD10, KCNQ3, TLR3, KCNH1, MYLK, BLTP2, ADAM12, SERPINB1, GHDC, ATG2B, TFEB, ATP10D, PREX1, UXS1, CNIH3, UNC5A,
HINFP, UBE2L6, COQ10A, NUDT10, HEXIM1, GLIPR2, GPATCH4, AKR1C4, GATA2, EFNA3, MGAT5, SNAI1, NDNF, CHD9, ACSL5, EPHB3, PTPRU, FBF1, CTIF, ZNF618, CIPC, PCLO, LRRC8D, TNFRSF10A, NDRG2,
BACE1, MYO1G, BCL3, FAM32A, BLVRB, PIF1, ARMH4, ZP3, TRUB2, ENPEP, SRGAP1, TRMU, RND2, KIF5B, ABCA1, KIF13A, GNG5, RPS28, GGA1, MR1, MEIS1, BRDT, ESRRA, WIPF2, NFYA,
CEMIP2, VPS18, CLMP, DRAM1, JADE2, SUSD5, E2F1, TBXA2R, TMEM117, FGFR2, P2RY6, KIAA0408, OSBP, SLC35E2A, CHST5, MTRR, LZTR1, PHF20, VWA5A, CYBRD1, SMARCC1, MECP2, RDH11, CCDC92, EML3,
TMTC2, ANP32CP, PALM, CHCHD6, ALG14, PCDHB14, PSG6, STK10, DPY19L4, CDC42EP4, PTPRE, TLK1, HSPB1, TIAM1, NEURL1B, HPDL, LMO3, TGFB3, CYP4F11, TXNDC16, UGP2, GAL3ST1, INIP, LHFPL6, ADGRG2,
DAW1, TRIM44, COG7, AATF, HMOX1, SOAT1, GMPR2, SUOX, HOMER2, LYRM2, COQ3, NFIX, AKR1C2, RAB27A, TNFRSF10C, NR0B1, KIAA1191, FAM229B, AKAP1, RABL6, LAMP3, SPTLC1, SAC3D1, TRIM7, ARL14EPL,
SP110, CDK4, CYP24A1, FMN2, MLLT6, ADGRG6, SP140, ABLIM2, PTPA, B4GAT1, FBLN5, PGPEP1, AHNAK2, EVI5L, SLFN12L, RHOV, PDE9A, BOD1, TCTN3, ST6GAL1, CDHR1, CEACAM7, NNMT, HMG20A, SURF2,
EPB41L1, HHIPL2, ALDH5A1, ST6GALNAC3, SEMA6B, IMPDH2, SSBP3, PDE2A, CDKN2A, ATOSA, ATXN1L, HADH, BTF3L4, EHD2, CYB5R2, PIH1D1, PPP1R16B, HCFC2, ABL1, FLT3LG, PCDHB13, TNFRSF10B, METAP1D, CREBBP, PDCD4,
KCNF1, SMAD1, PCBP3, CBL, PCDHB5, ALDH6A1, NCOA2, ADAMTS7, SLC25A42, CYB5A, RARG, SNX8, ZCCHC2, CDKN2C, ZNF516, PCDHB2, COL8A2, MUC20, MARK3, AP4E1, USH1C, B9D2, SUN2, PGAP4, COMMD1,
ELP1, IFI27L2, F3, SYT3, WSCD1, NPR1, PSG3, FBP1, AGPAT3, NRG1, CBX1, LMAN2L, ACTR10, TRIM14, TCF7, CCBE1, TLE2, CDK2AP2, RHOU, RETREG3, POU6F1, ATG3, EVL, DSC3, RFLNA,
NSMCE2, GGCT, FOXP4, ANKRD9, DTX2, BAHCC1, PCDHB8, ST3GAL3, C1S, USP18, FRMPD1, ID1, LRP11, BAG1, MRPL16, ATG12, CALCOCO1, DIRAS1, CLPP, RAPGEF2, IFITM3, FSTL3, DECR1, LACTB2, UBXN11,
SNX25, EOGT, DNAAF11, GPBP1L1, MUC1, PPFIBP2, LRRC8A, RPUSD4, ZNF263, ZSCAN5A, LGALS3BP, SNX29, GBP3, DMBT1, THEM6, SLC35E2B, CYB5R5, PLGRKT, ACTC1, DRC4, ZSWIM6, SGK2, RNF149, UNC93B1, CABLES1,
BCAS3, OCRL, CSGALNACT1, PIGN, SMARCD2, SERTAD1, HIRIP3, LGSN, USP41P, CYB5R1, IFI35, ZNF503, BASP1, EIF4G3, COMMD9, SLC25A24, CHML, RBMS3, GNG5B, JUNB, TOB1, TNRC6C, SHPK, SUSD3, TEAD2,
AKR1C3, BMPR2, SLC43A2, ARL6IP4, CFHR2, CUL1, SPINK2, LMTK3, BOD1L2, RHOBTB1, GNAO1, HYCC1, USP6NL, MAP7D3, HDGFL2, SEMA6C, SH3RF1, SRGAP3, NOAZFP, YPEL3, CEACAM5, CGNL1, AHCYL1, ZDHHC14, PLEKHG4,
SH3GL3, IFITM2, SOCS3, ZNRF1, AGFG2, LACTB, NUDT2, MAP4K4, ZFP1, SYT13, RAMP1, STEAP3, XPO6, LSM6, CHST6, MYRF, TAB1, FAF1, LIMK1, STK36, TOR2A, CD24, STARD8, DLX4, SP140L,
HLA-DRB1, TNFRSF10D, SLC25A20, ANXA8L1, HOXC13, CD68, PIK3R3, LZTS1, C1RL, PHOSPHO1, CLCN7, ALPI, DTX4, MRPL44, OLFML2A, MGLL, RAB3B, GGT5, TRIM16, RUNX3, BARHL2, BICRAL, SLC1A1, EIF4B, SYT12,
ALPG, NINJ1, OS9, NAA10, TMIE, INPP5F, LRRFIP1, CD151, EXTL2, LTBP3, CRTC1, SUGCT, CSRP2, SEL1L, SLC35F6, ETHE1, NKRF, NCOA7, BDH2, ZSCAN30, TBC1D16, PLCD1, SELENON, PLEKHM3, KRCC1,
EFNB3, RNF135, ENKD1, NCOA3, SERPING1, ITGBL1, CCDC40, FAM50B, ID2, ADGRG1, LTBR, MRPS10, TMEM150C, ARHGDIA, TMEM106C, ELMO2, NGF, PTPRS, SMARCE1, DYSF, PRPF4, AGBL5, MX1, RFXAP, NUMA1,
CLN6, NEK9, TXNDC11, KIF20A, NAT14, NIPA1, SLC35D2, MFHAS1, FHDC1, MIDN, DDX39A, TMEM215, BPGM, MMP15, SLC29A3, OXA1L, PIMREG, DAPK1, IRF9, MXRA8, FPGT, ANP32A, FAM217B, NABP2, PARP14,
ADARB1, SLFN12, MARK4, PARP16, KLF13, MIPEP, INTS3, CBX7, ANXA8, NUDT11, SLC71A1, AMFR, MTA2, FOXO4, CNNM2, RIMS4, FGFRL1, CYP4F12, TMEM266, IL6, DUSP16, KIF15, AMMECR1, GBP1, RPS29,
PDK2, HLA-DRB3, TRIM16L, PLEKHA4, DENND4A, PSG9, CAPN5, JAG2, IER5L, GRPR, MAN1C1, FBLN7, GRK4, MRPL18, JPH1, DEPTOR, RCN3, CYP4F2, KRT4, NAPSA, MSN, APCDD1, PNRC1, TLR5, NRCAM,
PSTPIP2, SIPA1L2, GBP2, ELFN2, CEP164, RGS3, VOPP1, PHF2, FADS3, PBXIP1, MSI2, ASS1, ALPP, GNB1, PCSK1N, S100A9, CHCHD10, TTC5, PPM1J, ZDHHC9, PCSK7, CRACD, PSG7, GABRD, ZSCAN5C,
BEAN1, ABAT, SFXN3, IL17RC, DUSP9, ENTPD5, ADGRL1, KLHL22, RGS9, HMG20B, HEXIM2, TULP3, AARS1, PLEKHA7, TMEM37, RASGEF1C, PRDM4, WHRN, PLXNB2, CDK18, KAT2B, CPE, BCAM, CDCA3, UBE2E1,
INSIG1, LRRN2, CCDC51, SWI5, FUNDC2, SLCO2A1, BBS4, SLC39A8, ZNF488, THBD, ZNF704, HLA-DRB5, CEACAM6, NR4A3, PITPNM2, ZMYND10, LMBRD2, CORO2A, GPD2, IGFBPL1, EIF3K, SLC44A1, ENPP2, ARHGEF17, PRCP,
MYO18A, NHERF2, SLC33A1, SLC44A2, APOLD1, TRAF5, PLCB4, NFATC1, SP4, DUSP1, CAT, KIF26B, KLB, CCDC80, RPS6KA5, MFF, PPP1R3C, ZER1, CDA, OMA1, CERK, TSPAN6, PAIP1, ZSCAN5B, MAVS,
GCNT3, KRT7, UQCRH, C1R, SEC23A, SH3PXD2B, NUDCD3, SLC30A1, ZFP90, PSG8, CADPS2, MID1, PSG4, FLVCR2, NFATC4, ABCC1, RAB11FIP1, COQ8B, UBE2Q2, CNNM3, C1QL1, GFPT2, HLA-DRB4, MEX3A, LYSMD3,
PTMS, CARD10, RNMT, ZSCAN5DP, RASL10B, NKX2-1, VANGL2, MAP3K6, ENHO, ADAM21, IGSF3, CPA4, IKZF2, PRADC1, WNT7B, ELMOD1, NMNAT3, TTC23, GDPD5, IQGAP2, DCBLD2, EDN1, SLC25A12, MAOA, CXXC1,
PTGFRN, SYT7, CTHRC1, STON2, PLOD1, SORBS1, MPP7, SLC25A46, ALPK1, SLC6A6, ILDR2, FYCO1

Gene list: PMC7064337-elife-51373-supp2.xlsx-847 Genes down-regulated-List Of 847 Genes Down-Regulated After PHF19 KD
Study: PMC7064337
